Transcription factor: PRDM10 (PR/SET domain 10)
Species: Homo sapiens
Database: ChEA3 tissue library, lung
Content: genes co-expressed with the factor in samples of this tissue

Co-expressed genes (300):
CHD8, ZBTB39, NUP153, NUP188, MDC1, UBAP2L, CNOT1, UBR5, TOPBP1, USP24, CAMSAP1, QRICH1, PHF8, PATL1, NONO, HUWE1, PRDM4, DIP2B, RBM12, CAPRIN1, BAZ1B, NCOA6, NUP205, NSD2, FUBP1,
RFX7, MTX3, AHCTF1, KDM1A, ICE1, SMPD4, ZMYM3, ZZZ3, CTB-50L17.10, UBXN7, CKAP5, ZNF318, GCN1, DHX9, TCF20, TRIP12, NUP50, MTOR, CS, HCFC1, SMC1A, ANAPC1, SMARCC1, HIC2, MDN1,
ZBED4, TPR, RACGAP1, WAPL, CHD4, ANKRD17, PCNT, RBM12B, MED12, VIRMA, PRRC2C, GTF2I, SF3B3, TRRAP, PRR14L, DHX15, MED14, ZKSCAN8, XPO6, MAML1, STRN, RPRD1B, SP1, BRWD3, MEX3C,
NSD1, XPO1, POM121, DYNC1H1, RLIM, RC3H2, MAST2, KNTC1, LMNB1, AARS2, NKRF, FAM186B, IPO5, SMG7, ZNF300, GAS2L3, NCAPD2, NCBP1, XPO5, CDC25A, RIF1, MCM4, CDK6, GMEB2, DIDO1,
SERBP1, XPO4, NFRKB, PTPN11, LIG3, FAM193A, RFWD3, GTF3C1, ZKSCAN2, ELP1, SETD5, BUB1B, ZFP69B, SMC4, SRGAP2D, CLDN20, EPC2, NDC1, AP3B1, SYNCRIP, TOP3A, ILF3, PRRC2A, HNRNPL, RRP1B,
AC011290.5, DHX38, GEMIN5, ADGRA3, KMT2A, DDB1, EIF3A, NEMP1, KIF20A, NCAPD3, TET3, TP53BP1, TGFBRAP1, STK35, USP32, SETD2, RLF, CLASP1, RNF169, ZBTB33, MTA2, KIF2C, ZFP91, TOMM70, LARP1,
PLK4, SMCR8, KIF1B, EIF4G1, ANKIB1, ZNF142, LMNB2, ASXL1, ARFGEF2, NIN, ESPL1, ALKBH8, SPAG5, UBE3A, BIVM-ERCC5, TXLNG, SMG8, DROSHA, NUP133, CCDC93, BRPF3, PDS5A, CTDP1, FOXM1, ASPM,
MED23, ARFGEF1, XPO7, HEATR1, ELOCP19, RBM27, KIAA0753, ADNP2, DICER1, POM121C, RP11-381E24.1, FGD1, CENPF, DDI2, MCM7, PUM1, MGA, TATDN2P2, KIF11, KNL1, KDM5C, BCL9, LLGL1, WDCP, ATP13A3,
RFC1, KIF24, NAA25, RANBP2, TMPO, NAA15, UBE2O, PTPDC1, RP1-272E8.1, FOXJ3, ZNF646, KIF4A, VPS16, SIN3A, RCC2, HIRA, SELENOI, SMC2, HNRNPUL1, RAD21, LTN1, ECPAS, TCOF1, CENPE, KDM5B,
PRPF8, MCM3AP, SNRNP200, SMC5, SLC38A1, GCNT1, URB2, ZNF335, UBE4B, YBX1, ATXN2L, UBE3C, PPIAP9, RGP1, HNRNPA1P49, CAD, RALGAPB, HEATR6, OXSR1, SYNJ2, ACIN1, AP3M2, UTP20, TCERG1, ASB7,
MKI67, SUPT16H, CDK5R1, MEX3A, AGO2, GPSM2, SIX4, FANCM, TTK, TPX2, TRERF1, UGGT1, GOLGA1, GTF3C4, NUP98, CBL, INTS2, SRCAP, SMARCD1, SEC16A, RBM10, CHD7, ZC3H18, MCM2, NFYA,
FRYL, DNAJC13, TEX10, DHX30, RP11-641C17.2, PAK2, CEP97, CLTC, KPNB1, DNMBP, SPINDOC, LATS1, KIF15, PHC1P1, POLA1, BOD1L1, TMEM201, SMARCAD1, GANAB, BRF1, ZNF510, SASS6, ITCH, BPTF, POLR2B
